Compound: Alitretinoin
Species: Homo sapiens
Database: DSigDB
Evidence: approved drug, PubChem bioassay activity

Targets (16):
- ESR1 (estrogen receptor 1): ER Potency (uM) 0.17903 uM; Potency 0.2434 uM
- NR1H2 (nuclear receptor subfamily 1 group H member 2)
- NR1I3 (nuclear receptor subfamily 1 group I member 3)
- NR2C2 (nuclear receptor subfamily 2 group C member 2)
- NR2F6 (nuclear receptor subfamily 2 group F member 6)
- NR3C1 (nuclear receptor subfamily 3 group C member 1)
- NR5A1 (nuclear receptor subfamily 5 group A member 1)
- PPARG (peroxisome proliferator activated receptor gamma): Ratio Potency (uM) 3.21043 uM
- RARA (retinoic acid receptor alpha): Kd 0.093 uM; EC50 0.102 uM; EC50 0.191 uM; EC50 0.22 uM
- RARB (retinoic acid receptor beta): EC50 0.0033 uM; EC50 0.029 uM; EC50 0.05 uM; Kd 0.097 uM
- RARG (retinoic acid receptor gamma): Kd 0.0008 uM; EC50 0.006 uM; EC50 0.045 uM; EC50 0.05 uM
- RXRA (retinoid X receptor alpha): Kd 0.0015 uM; Kd 0.003 uM; Kd 0.008 uM; Ki 0.008 uM
- RXRB (retinoid X receptor beta): Ki 0.009 uM; EC50 0.2 uM
- RXRG (retinoid X receptor gamma): Ki 0.014 uM; Kd 0.014 uM; Ki 0.027 uM; EC50 0.14 uM
- TDP1 (tyrosyl-DNA phosphodiesterase 1): Potency 25.929 uM
- VDR (vitamin D receptor): Potency 44.6684 uM; Potency 56.2341 uM
